Gait Disorders, Neurologic
Homo sapiens, Comparative Toxicogenomics Database

Identifier: MESH:D020233

Marker or mechanism genes (6):
- L1CAM (L1 cell adhesion molecule): PMID 7920660
- MSL3 (MSL complex subunit 3): PMID 30224647
- SKN-1: PMID 23555279
- SOD1 (superoxide dismutase 1): PMID 21867702
- TTC19 (tetratricopeptide repeat domain 19): PMID 21278747
- WDR-23: PMID 23555279
